Organism: Caenorhabditis elegans
Source: WormBase phenotype annotations

Genes whose perturbation gives this phenotype (20):
- arl-13 (ADP-ribosylation factor-like protein 13B): (allele) WBPaper00036362
- ceh-48 (One cut domain family member): (allele) WBPaper00067355
- chc-1 (putative clathrin heavy chain 1): (allele) WBPaper00048972
- che-1 (C2H2-type domain-containing protein;Transcription factor che-1): (allele) WBPaper00000214
- che-2 (WD_REPEATS_REGION domain-containing protein): (allele) WBPaper00000214
- che-3 (Cytoplasmic dynein 2 heavy chain 1): (allele) WBPaper00000214; (allele) WBPaper00000316
- daf-10 (Intraflagellar transport protein 122 homolog): (allele) WBPaper00000316
- daf-6 (SSD domain-containing protein): (allele) WBPaper00000503
- dyf-13 (Intraflagellar transport protein 56 homolog): (allele) WBPaper00026666
- K02A2.9 (ncRNA): (allele) WBPaper00049423
- kcc-3 (Amino acid permease;Potassium/chloride cotransporter 3): (allele) WBPaper00049423
- mec-1 (BPTI/Kunitz inhibitor domain-containing protein;CRE-MEC-1 protein;Papilin): (allele) WBPaper00000932
- mec-8 (RRM domain-containing protein): (allele) WBPaper00000932
- moag-4 (Modifier of protein aggregation 4): (allele) WBPaper00036362
- osm-3 (Osmotic avoidance abnormal protein 3): (allele) WBPaper00000932
- rabx-5 (Rab5 GDP/GTP exchange factor): (allele) WBPaper00048972
- rme-6 (Receptor-mediated endocytosis protein 6): (allele) WBPaper00048972
- unc-53 (Adapter protein unc-53;Calponin-homology (CH) domain-containing protein): (allele) WBPaper00067355
- vab-3 (Paired box protein 6 homolog): (allele) WBPaper00000214
- Y39A1A.24 (uncharacterized protein): (allele) WBPaper00048972

Further genes annotated to more specific terms (14):
- daf-19 (RFX-like transcription factor daf-19)
- che-12 (Crescerin-like protein che-12)
- F20C5.11 (uncharacterized protein)
- cbp-1 (Protein cbp-1)
- oxy-5 (uncharacterized protein)
- hsf-1 (Heat shock transcription factor hsf-1)
- R31.2 (ANK_REP_REGION domain-containing protein;Ubiquitin-like domain-containing protein)
- nubp-1 (Cytosolic Fe-S cluster assembly factor NUBP1 homolog)
- klp-11 (Kinesin-like protein)
- cam-1 (Tyrosine-protein kinase receptor cam-1)
- osm-6 (Intraflagellar transport protein 52 C-terminal domain-containing protein)
- pros-1 (Homeobox protein prospero homolog 1)
- osta-1 (Organic solute transporter alpha-like protein 1)
- ccpp-1 (Cytosolic carboxypeptidase 1)

Phenotype: amphid neuron morphology variant
Animals exhibit variations in the quantity, structure or organization of the components of the neuronal cells of the amphid sensillum, from that observed in control animals. In C. elegans, these neurons are commonly assayed by dye-filling experiments using FITC, DiI or DiO.
Identifier: WBPhenotype:0000256
Parent terms: is a amphid phasmid neuron morphology variant
Child terms with annotated genes: AWB morphology variant (3); amphid neuron dye filling defect (11)
